REPIN1 (replication initiator 1)
Homo sapiens, ChEA3, GTEx co-expression library

Content: the 300 genes whose expression follows the factor's most closely across GTEx samples

Co-expressed genes (300):
SFXN4, FASTK, PTGES2, APEH, MCRIP2, DNAJA3, ACADVL, PHPT1, SLC33A2, MIR3936HG, URGCP, ATP5MC2, TUFM, RSAD1, UQCC1, PGPEP1, POLDIP2, MRPL38, MRPL57, ESRRA, TCEA3, NDUFB11, PICALM, TMEM129, C6orf136,
ECI2, MTRES1, GFER, COX17, ZNF768, ATP5F1D, MRS2, CLUH, DCAF11, MRPS34, IFT52, MLEC, ACADS, ADCK1, MRPS18B, STARD7, STK25, NDUFAF6, COQ8A, MTRF1, MRPS33, NDUFV1, ECI1, CYC1, SAR1B,
GON7, NDUFA7, TMEM177, THEM4, ZFP3, MRPL27, C5orf63, MTIF2, MDH2, CIAO2A, MPI, TMUB1, MRPS2, TRPT1, MRPS5, SPR, TXN2, NOTCH2, SLC29A2, RPP25L, NDUFS3, ATXN3, PTCD3, MRPL2, RITA1,
MRPL34, PCBD2, SEPTIN10, FCSK, SARS2, COQ9, FBXO10, MRPS26, CTBP1, MRPS7, TIMM44, MACROD1, ANKRD50, ECSIT, HIGD2A, ZNF579, COG2, NDUFS2, TARS2, ABCF3, CMBL, IDH2, JTB, CTTNBP2NL, PRADC1,
PHKB, HIP1, MRPS24, PTGR3, QRSL1, GATD3, BNIP3L, DPH2, EIF2B5, ENDOG, CES3, UQCR10, ATP5F1A, MRPL12, PPP1R16A, PLXDC2, VPS26A, OPA3, KIAA0319L, ARRDC1-AS1, TAF6L, SMIM20, EMC9, UQCRFS1, MRPL50,
KCNJ11, RORC, CNNM4, RBMS1, GRSF1, CHCHD2, RTN4IP1, COQ5, SLC22A5, UBL4A, NR2F6, RPP14, TACO1, MSI2, VDAC1, LRRC47, NDUFS8, MRPL40, CCDC28B, ERAL1, HAX1, TSPAN17, GNB4, HDHD3, PROB1,
MRPS35, NDUFV2, ZNF181, SMDT1, PGM1, MRPS17, ATG4A, ECH1, PHYH, OBSCN, CHRNB1, COX8A, CENPV, NARS2, UBA5, PLEKHJ1, PMPCA, TMEM143, SIRT4, ARIH2, IFRD2, CPT2, LDHD, FER, DGLUCY,
DNAJC16, TMEM161A, SMG5, FTCDNL1, AIFM1, NDUFA9, SMIM26, ACADM, MIX23, COX5A, PTPN12, RABL6, EMC6, UBE2D4, SLC71A1, ATL3, ACAD10, PRDX3, GAMT, HDHD5, AP3S2, SLC25A3, GNPAT, MIB2, SAMM50,
GOT2, DNPH1, MRPS9, COX7C, OMA1, CNKSR1, LYSET, LRRC66, ATP5IF1, COX16, PPID, SLC25A38, PWWP2B, FASTKD1, ANKRD52, TMEM201, PHKA1, EBAG9, SUCLG2, SESTD1, PREB, ETFA, ATP5F1B, NIPSNAP2, RPUSD4,
NDUFB4, NDUFS7, DHPS, CREB1, UQCC5, XTBD1, MLXIP, NDUFA2, GBA2, RASAL2, SLC25A11, HSPA9, MISO1, TIMP2, TSFM, BCAT2, AFG3L2, OXSM, ZNF672, MCAT, PTGR2, COA3, PFKM, LYST, MTMR2,
ISCA2, MAPK12, WNK2, MTFR1L, MRPS28, UQCRQ, KEAP1, UQCC6, TMEM43, DMAC1, MRPL35, DNAJC11, IMMT, DICER1-AS1, UQCRC2, NOXA1, PLS3, P2RX6, TIMM13, MCCC2, SUOX, VAMP3, ZNF195, NDUFB9, SLC2A11,
ZNF41, ANO5, UQCRC1, NUDT19, MYORG, ZNF772, KLF7, MRPS16, NPRL2, VWA7, LTAP1, CHCHD10, SOX9-AS1, CHDH, MIEF2, CHCHD1, SAMD13, TFB2M, DNAJC19, PYCR2, HINT2, PNPLA4, ATP5F1C, PPP1R37, ENO3
